Organism: Canis lupus familiaris
Source: Gene Ontology annotations
Aspect: biological process
Evidence codes: IEA electronic annotation

Genes annotated directly (2):
- INHBA (inhibin subunit beta A): involved in, IEA
- PPP2R1B (protein phosphatase 2 scaffold subunit Abeta): involved in, IEA

GO term: positive regulation of extrinsic apoptotic signaling pathway in absence of ligand
Any process that activates or increases the frequency, rate or extent of extrinsic apoptotic signaling pathway in absence of ligand.
Identifier: GO:2001241
Synonyms: positive regulation of extrinsic apoptotic signalling pathway in absence of ligand
Parent terms: is a positive regulation of extrinsic apoptotic signaling pathway; is a regulation of extrinsic apoptotic signaling pathway in absence of ligand
Regulates: positively regulates extrinsic apoptotic signaling pathway in absence of ligand
